# Natural killer cell, Brain, Medulloblastoma

Organism: Homo sapiens
Source: CellMarker 2.0
Tissue: Brain
Condition: Medulloblastoma

Marker genes (1):
- NK1.1: experiment (PMID 31983537)

Cell Ontology: CL:0000623
Papers: Astrocytic trans-Differentiation Completes a Multicellular Paracrine Feedback Loop Required for Medulloblastoma Tumor Growth. Cell 2020 (PMID 31983537)
